Gene list: SDHA
Species: Homo sapiens
Database: Harmonizome dataset Hub Proteins Protein-Protein Interactions
Description: succinate dehydrogenase complex, subunit A, flavoprotein (Fp). This gene encodes a major catalytic subunit of succinate-ubiquinone oxidoreductase, a complex of the mitochondrial respiratory chain. The complex is composed of four nuclear-encoded subunits and is localized in the mitochondrial inner membrane. Mutations in this gene have been associated with a form of mitochondrial respiratory chain deficiency known as Leigh Syndrome. A pseudogene has been identified on chromosome 3q29. Alternatively spliced transcript variants encoding different isoforms have been found for this gene. [provided by RefSeq, Jun 2014] (NCBI Entrez Gene Database, 6389)
Link: http://www.ncbi.nlm.nih.gov/gene/6389
Set type: hub protein
Association: protein-hub protein associations from aggregated protein-protein interaction data
Measurement: association by data aggregation

Genes (50):
- ACADVL (acyl-CoA dehydrogenase very long chain)
- ALDOB (aldolase, fructose-bisphosphate B)
- ARRB2 (arrestin beta 2)
- BEX3 (brain expressed X-linked 3)
- C19orf53 (chromosome 19 open reading frame 53)
- CD99L2 (CD99 molecule like 2)
- CLPB (ClpB family mitochondrial disaggregase)
- CLPX (caseinolytic mitochondrial matrix peptidase chaperone subunit X)
- COPA (coat protein complex I subunit alpha)
- CSF2RA (colony stimulating factor 2 receptor subunit alpha)
- DLD (dihydrolipoamide dehydrogenase)
- DLG4 (discs large MAGUK scaffold protein 4)
- DNMT3A (DNA methyltransferase 3 alpha)
- FADD (Fas associated via death domain)
- GABARAP (GABA type A receptor-associated protein)
- GABARAPL1 (GABA type A receptor associated protein like 1)
- GABARAPL2 (GABA type A receptor associated protein like 2)
- GMCL1 (germ cell-less 1, spermatogenesis associated)
- GRHPR (glyoxylate and hydroxypyruvate reductase)
- GRN (granulin precursor)
- HMGB1 (high mobility group box 1)
- HMGCS1 (3-hydroxy-3-methylglutaryl-CoA synthase 1)
- IKBKE (inhibitor of nuclear factor kappa B kinase subunit epsilon)
- MAP1LC3A (microtubule associated protein 1 light chain 3 alpha)
- MCM3AP (minichromosome maintenance complex component 3 associated protein)
- MED6 (mediator complex subunit 6)
- MRI1 (methylthioribose-1-phosphate isomerase 1)
- NBAS (NBAS subunit of NRZ tethering complex)
- PLA2G4B (phospholipase A2 group IVB)
- POLB (DNA polymerase beta)
- PRPF18 (pre-mRNA processing factor 18)
- RUNX3 (RUNX family transcription factor 3)
- SDHB (succinate dehydrogenase complex iron sulfur subunit B)
- SDHC (succinate dehydrogenase complex subunit C)
- SDHD (succinate dehydrogenase complex subunit D)
- SELPLG (selectin P ligand)
- SERPINA2 (serpin family A member 2 (gene/pseudogene))
- SIKE1 (suppressor of IKBKE 1)
- SLC2A4 (solute carrier family 2 member 4)
- SLC9B2 (solute carrier family 9 member B2)
- SPEG (striated muscle enriched protein kinase)
- SRRM2 (serine/arginine repetitive matrix 2)
- STC1 (stanniocalcin 1)
- SYNE1 (spectrin repeat containing nuclear envelope protein 1)
- TENT2 (terminal nucleotidyltransferase 2)
- TESC (tescalcin)
- TRG (T cell receptor gamma locus)
- UBXN4 (UBX domain protein 4)
- VPS29 (VPS29 retromer complex component)
- ZBED5 (zinc finger BED-type containing 5)
